Organism: Gallus gallus
Source: Gene Ontology annotations
Aspect: biological process
Evidence codes: IBA biological aspect of ancestor; IEA electronic annotation

Genes annotated directly (1):
- USH1G (USH1 protein network component sans): involved in, IBA; IEA

Genes annotated directly: involved in, IEA (9):
- ADGRV1 (adhesion G protein-coupled receptor V1)
- CDH23 (cadherin related 23)
- CLRN1 (clarin 1)
- MYO7A (myosin VIIA)
- PCDH15 (protocadherin related 15)
- PDE6D (phosphodiesterase 6D)
- USH1C (USH1 protein network component harmonin)
- USH2A (usherin)
- WHRN (whirlin)

Further genes annotated to more specific terms (63):
CABP4, CRYGN, RGR, GNAT2, OPN1MSW, OPN2SW, OPNVA, GNAT3, IMPG2, OPN1LW, RRH, TH, CNGA1, RHO, OPN5L1, CRYAA, WFS1, OPN3, PDE6H, CRYBA1, LOC107054425, OPN5, CRYBA2, LOC771085, OPN4,
A0A8V0Y8D1, PDE6C, TRPM1, GUCA1B, RPGR, A0A8V0ZZG3, CRYBB1, CEP250, RPE65, LOC101750925, OPN4-1, CRYBB3, CRYBG3, GUCA1A, CABP2, OPNP, A0A8V0YMA3, IMPG1, GUCA1C, OPA3, OPN1SW, TULP1, COL1A1, ATF6B, SLC4A10,
KCNK9, PDE6G, PRPH2, PRPH2L, CRYBA4, GPATCH11, RGS9BP, CRYBB2, CACNA1F, OPA1, CCDC66, NYX, CABP1

GO term: sensory perception of light stimulus
The series of events required for an organism to receive a sensory light stimulus, convert it to a molecular signal, and recognize and characterize the signal. This is a neurological process.
Identifier: GO:0050953
Parent terms: is a sensory perception
Child terms with annotated genes: visual perception (67); detection of light stimulus involved in sensory perception (10)
